Generalized muscle hypertrophy
Homo sapiens, Human Phenotype Ontology gene annotations

Hypertrophy (increase in size) of muscle tissue in a generalized (not localized) distribution.

Identifier: HP:0003720
Synonyms: Generalised increase in muscle cell size; Generalised muscle hypertrophy; Generalized increase in muscle cell size
Parent terms: is a Skeletal muscle hypertrophy

Genes with this phenotype in their diseases (3):
- SMAD4 (SMAD family member 4): Myhre syndrome (OMIM:139210, 12/12)
- ZEB2 (zinc finger E-box binding homeobox 2): Mowat-Wilson syndrome (OMIM:235730)
- SCN4A (sodium voltage-gated channel alpha subunit 4): Myotonia permanens (ORPHA:99735, occasional)
